PI-3K cascade:FGFR3
Rattus norvegicus, Reactome, Enrichment Map gene sets

Identifier: R-RNO-5654710.1
Note: members projected from human orthologs

Genes (18):
Fgf1, Fgf16, Fgf17, Fgf18, Fgf2, Fgf20, Fgf23, Fgf4, Fgf5, Fgf8, Fgf9, Fgfr3, Frs2, Gab1, Grb2, Pik3ca, Pik3r1, Ptpn11
